stabilization of membrane potential
Bos taurus, Gene Ontology annotations

The accomplishment of a non-fluctuating membrane potential, the electric potential existing across any membrane arising from charges in the membrane itself and from the charges present in the media on either side of the membrane.

Identifier: GO:0030322
Parent terms: is a regulation of membrane potential
Aspect: biological process
Evidence codes: IEA electronic annotation

Genes annotated directly (2):
- KCNN4 (potassium calcium-activated channel subfamily N member 4): involved in, IEA
- CLCN2 (chloride voltage-gated channel 2): involved in, IEA
